# azole transmembrane transporter activity

Organism: Macaca mulatta
Source: Gene Ontology annotations
Aspect: molecular function
Evidence codes: IEA electronic annotation

Enables the directed movement of azoles, heterocyclic compound found in many biologically important substances, from one side of a membrane to the other.

Genes annotated directly (1):
- SLC28A1 (solute carrier family 28 member 1): enables, IEA

Further genes annotated to more specific terms (12):
SLC19A3 SLC7A1 SLC44A4 SLC19A2 SLC38A3 SLC66A1 SLC38A5 SLC47A1 SLC25A19 SLC22A2 SLC22A1 SLC15A4

Identifier: GO:1901474
Parent terms: is a transmembrane transporter activity
Child terms with annotated genes: L-histidine transmembrane transporter activity (5); thiamine transmembrane transporter activity (7); azole:proton antiporter activity (1)
